Organism: Homo sapiens
Source: Alliance of Genome Resources disease annotations
Evidence codes: IAGP association of genotype and phenotype

Associated genes (1):
- ATR (ATR checkpoint kinase): implicated, IAGP PMID:12640452; IAGP

Disease: Seckel syndrome 1
A Seckel syndrome that has material basis in homozygous or compound heterozygous mutation in the ATR gene on chromosome 3q23.
Identifier: DOID:0070007
Synonyms: microcephalic primordial dwarfism 1; microcephalic primordial dwarfism I; nanocephalic dwarfism; SCKL1; Seckel-type dwarfism
Parent terms: is a Seckel syndrome; is a microcephaly; is a Facies; is a Dwarfism
